negative regulation by host of viral genome replication (GO:0044828)
Rattus norvegicus, miEAA, GO Annotations mature

microRNAs (2):
- rno-miR-222-3p
- rno-miR-221-3p
